Set: fluconazole BOSS
Species: Homo sapiens
Database: Enrichr library DSigDB
Set type: genes related to a drug: targets, kinase assay hits, perturbation signatures and literature links
Resource: http://tanlab.ucdenver.edu/DSigDB/DSigDBv1.0/

Genes (50):
LDHA, CYP2C19, CSF2, PRG4, LNPEP, RHO, PRDX2, CYLD, ITS, SLC25A20, PPIG, SLC7A1, LTF, KRIT1, CYP3A4, ERG, CYGB, CFB, GFM1, HLP, CD4, CCL7, CDT1, KRT6B, CYP1A2,
SERPINF2, ETFB, AGRP, PPT1, ATP1B1, CSPG4, IFNG, CYP2C8, GCK, CYREN, CSF3, CYP2D6, TNF, ATP8A2, CYP2C9, HSP90AA1, DHRS9, ELAVL3, CYP2B6, CYP51A1, SLC9A6, ALB, GYPE, KSR1, SLC52A2
